Organism: Sus scrofa
Source: Gene Ontology annotations
Aspect: biological process
Evidence codes: IEA electronic annotation

Genes annotated directly (1):
- DNAJB1 (DnaJ heat shock protein family (Hsp40) member B1): involved in, IEA

Further genes annotated to more specific terms (1):
NAA10

GO term: positive regulation of protein folding
Any process that activates or increases the frequency, rate or extent of protein folding.
Identifier: GO:1903334
Synonyms: up regulation of protein folding; up-regulation of protein folding; upregulation of protein folding
Parent terms: is a positive regulation of cellular process; is a regulation of protein folding
Regulates: positively regulates protein folding
Child terms with annotated genes: positive regulation of protein refolding (1)
